Organism: Homo sapiens
Source: DisGeNET, all sources
Class: Disease or Syndrome

Score 0.3 or more (3):
- HRAS (HRas proto-oncogene, GTPase)
- KRAS (KRas proto-oncogene, GTPase)
- NRAS (NRAS proto-oncogene, GTPase)

Score below 0.1, mostly text-mined (3):
FGFR3 PIK3CA FGF23

Disease: Verrucous epidermal nevus
UMLS: C0362030
